Organism: Homo sapiens
Source: singleCellBase
Tissue: Placentas

Markers, PMID 31829938 (2):
GNLY, NKG7

Cell type: Natural killer (NK) cells, Placentas
Papers: Single cell transcriptional signatures of the Human placenta in term and preterm parturition
